DIENESTROL
Homo sapiens, Harmonizome dataset DGIdb Drug Targets 2026

Link: https://dgidb.org/results?searchType=drug&searchTerms=DIENESTROL
Set type: drug
Association: protein-drug associations by data aggregation and curation
Measurement: association by data aggregation

Genes (7):
ESR1, ALOX15B, ALOX15, ADRB2, GMNN, NFE2L2, CYP3A4
